# negative regulation of cell differentiation

Organism: Bos taurus
Source: Gene Ontology annotations
Aspect: biological process
Evidence codes: IEA electronic annotation

Any process that stops, prevents, or reduces the frequency, rate or extent of cell differentiation.

Genes annotated directly: involved in, IEA (40):
A0A3Q1M0J6, A0AAA9RTH8, A0AAA9SFY0, A0ABI0NT08, A0ABI0P1T1, DSP, F1MP66, G3X769, HES5, LOC100299783, LOC100336475, LOC132344238, LOC132344470, LOC132344482, LOC132344484, LOC132344490, LOC132344498, LOC132344500, LOC132344505, LOC132344506, LOC132344514, LOC132344518, LOC132344522, LOC132344524, LOC132344621,
LOC517884, LOC528132, LOC528601, LOC617709, LOC789301, MIR448, NOG, OVOL2, POU4F2, SOSTDC1, TENT5C, TGFB1, TWIST1, WDR62, WNT1

Further genes annotated to more specific terms (231):
DDIT3, SIRT1, FOXP3, NELFB, GPER1, FOXE3, ZC3H8, DLL1, STAT5B, PF4, EREG, GSK3B, SHOC2, CD69, DIXDC1, SPSB3, NR1D1, APCS, PRTG, MARK1, IGF2, FRS2, EDNRB, BCL6, TMEM53,
TCF15, MT3, TMEM182, EPHA7, PPP2CA, SDHAF2, RORB, ZFP36, PTN, CDKL3, TMEM64, YAP1, EGFR, GPR137, LEO1, GDPD2, ID2, CCN4, APPBP2, NOTCH1, BMP4, TSKU, DYNLT1, CIB1, LOXL3,
USF3, FGF23, HOXB8, PCID2, ADGRV1, CHADL, NOCT, MAD2L2, SOCS5, E2F1, ZC3H12A, GPS2, STAT5A, IHH, TRIB3, MSX1, CHRD, FBXO11, HDAC5, FLCN, EPHA4, CCL11, KAT8, MAP2, CCL3,
CTR9, ENPP1, SIX3, DIP2B, IGF1, TMEM178A, GORASP1, WNT5A, PTK2B, IRF1, MYB, SNAI2, PTPRS, IGDCC4, PTGR3, IL17RD, EFEMP1, TMSB4, HES1, NPHP3, SPRY2, ABCA5, GLI3, SIRT2, TSC22D1,
HEY1, CAV3, TUNAR, ANKRD2, SMAD3, GDI1, UCN2, RC3H1, LRRC17, JAK3, CDC73, JAG1, TMEM131L, FOXJ1, COL5A2, TMEM98, NBR1, NFATC3, NFATC1, CNTN4, GPR137B, HDAC7, SHH, FOXJ2, EFNA1,
MIXL1, TRIO, NKX3-2, TRIM6, OSR1, F1MNS7, DLX2, PPARD, SPRED2, SEMA4D, RANBP3L, ZFPM2, HOXA7, SRSF6, PRICKLE1, MED1, MESP1, TCTA, A0AAF6ZDH4, TBX21, RIOX1, BHLHA15, SEMA3G, FZD7, SPRY1,
LHX2, PAF1, PIN1, SPRED1, DKK1, CCDC85B, LDLRAD4, SORL1, LDB1, APPL2, DISP3, STAC2, TCF23, PTCH1, TP53INP1, EPHB1, NFE2L2, YTHDF2, LRP5, ID3, CTLA4, GLIS1, QKI, MEIS2, SKIC8,
EFNB3, LTF, LIMD1, HSPA9, MMP9, ZC3H11A, PCM1, ASCL1, LRP3, ANXA1, TRIB2, VASN, TMEM176A, RTN4, ADIPOQ, MEIS1, PTBP1, ZNF750, ACVRL1, RB1, WEE2, ZEB1, FOXA2, MYC, DLK1,
SLC7A10, FBXW7, GREM1, SOCS1, ARHGEF2, ADAMTS12, LDLR, EXTL3, RESTB, GPR55, COL5A1, FSTL3, ASCL2, SMAD7, IL4, BHLHE41, MSTN, LRP4, PAX6, MYOCD, RHOB, BMP7, SIX4, FOXO1, RFLNB,
CNTF, IPO7, RAPGEF2, GDF5, RC3H2, ZFP36L2

Identifier: GO:0045596
Synonyms: down regulation of cell differentiation; down-regulation of cell differentiation; downregulation of cell differentiation
Parent terms: is a regulation of cell differentiation; is a negative regulation of cellular process; is a negative regulation of developmental process
Regulates: negatively regulates cell differentiation
Child terms with annotated genes: negative regulation of cell fate commitment (8); negative regulation of epithelial to mesenchymal transition (23); negative regulation of cell development (81); negative regulation of macrophage derived foam cell differentiation (2); negative regulation of epithelial cell differentiation (17); negative regulation of chondrocyte differentiation (9); negative regulation of fat cell differentiation (26); negative regulation of myeloid cell differentiation (34); negative regulation of myoblast differentiation (11); negative regulation of neuron differentiation (15); negative regulation of osteoblast differentiation (20); maintenance of animal organ identity (2); negative regulation of muscle cell differentiation (18); negative regulation of hematopoietic progenitor cell differentiation (9); negative regulation of endodermal cell differentiation (3); negative regulation of myofibroblast differentiation (3); negative regulation of cardiocyte differentiation (6); negative regulation of mesodermal cell differentiation (2); negative regulation of stem cell differentiation (13); negative regulation of skeletal muscle cell differentiation (3); negative regulation of vasculogenesis (1)
